# GW 405833

Organism: Homo sapiens
Source: Probes & Drugs

Targets (10):
- CNR2 (cannabinoid receptor 2): partial agonist; biochemical pActivity 6.97; cellular pActivity 8.24
- MTOR (mechanistic target of rapamycin kinase): cellular pActivity 4.58
- HPGD (15-hydroxyprostaglandin dehydrogenase): biochemical pActivity 4.55
- TP53 (tumor protein p53): biochemical pActivity 4.5
- CYP3A4 (cytochrome P450 family 3 subfamily A member 4): biochemical pActivity 5.5
- TSHR (thyroid stimulating hormone receptor): biochemical pActivity 5.0
- ALOX15 (arachidonate 15-lipoxygenase): biochemical pActivity 4.8
- CNR1 (cannabinoid receptor 1): biochemical pActivity 5.72; cellular pActivity 4.79
- FFP: biochemical pActivity 4.35
- LEF: biochemical pActivity 4.9
